GO term: structural molecule activity conferring elasticity
Species: Macaca mulatta
Database: Gene Ontology annotations
Description: The action of a molecule that contributes to the structural integrity of a complex or assembly within or outside a cell, providing elasticity and recoiling.
Identifier: GO:0097493
Parent terms: is a structural molecule activity
Child terms with annotated genes: extracellular matrix constituent conferring elasticity (4)
Aspect: molecular function
Evidence codes: IEA electronic annotation

Genes annotated directly (2):
- AHNAK (AHNAK nucleoprotein): enables, IEA
- TTN (titin): enables, IEA

Further genes annotated to more specific terms (4):
ELN, EMILIN1, FBN1, FBN2
